microRNA set: GAGGUAG
Species: Homo sapiens
Database: miEAA, miRBase Seed family mature

microRNAs (11):
hsa-let-7a-5p, hsa-let-7i-5p, hsa-let-7f-5p, hsa-let-7g-5p, hsa-let-7d-5p, hsa-let-7c-5p, hsa-let-7e-5p, hsa-miR-4500, hsa-let-7b-5p, hsa-miR-98-5p, hsa-miR-4458
